# MP_DECREASED_INFLAMMATORY_RESPONSE

Organism: Mus musculus
Source: MSigDB 2026.2.Mm, Mammalian Phenotype Ontology

less than expected response to injury, infection, or insult

Members (299):
Bid, Mmp3, Cckbr, Serpinb3a, Pik3cd, Zfp36, Il23a, Cyth2, Apcs, Ecm1, Ct55, Ltc4s, Trap1, Map3k8, Il21r, Plpp6, Il1r1, Fcgr1, Irak4, Akip1, Ptafr, Nfkbib, Gpr31b, Orai1, Mrs2,
C9, Cd83, Litaf, Casp3, Cebpb, Nlrp10, Ifngr1, Loxl2, Terf2ip, Pla2r1, Il17f, Enpp2, Lta, Nectin4, Cd209b, Stx2, Cd14, H2-DMa, Slc15a4, Ccl3, F2rl1, Aoc3, Clec4e, Ccdc92, Nlrp12,
Ahr, Mmp25, Nod2, Ccl2, Cx3cr1, Il6st, Gm16685, Cxcl10, S1pr3, F2r, Tnf, Klk6, Apol6, Il17rb, Sod3, Btk, Ccrl2, Nos1, Kif1c, Mep1b, Traj18, Rhoh, Tradd, Mif, Fcer1a,
Gab2, Ebi3, Mtfmt, Cxcl5, Icosl, Gpr35, Hmgxb4, Prkar1b, Il13, Vsig4, Tnfrsf4, Tgm2, Mmp9, Serpine1, F3, Il12b, Tlr9, Il36g, Ednrb, Pgf, Ms4a6d, Klhdc10, Tslp, Nos2, Trpm2,
Stxbp2, Ido2, Ptgs2, Cysltr1, Itgal, Ube2n, Tlr4, Ifng, Nr2c2, Gca, Arl4d, Ptger4, Ikbkg, Cd1d1, Riox2, Kit, Mmp19, Mpo, Adora3, Ptgir, Tnfsf14, Icam1, Il17rc, Mlkl, Ly96,
Npy1r, Atp5if1, Pla2g5, Tyrobp, Ptgdr, Cd28, Clec4d, Ltb4r2, Il18, Tlr2, Ltb4r1, Nr1h3, Il34, Anxa5, Tert, Il1rl2, Aimp1, Tbxas1, Nox4, Clic4, Ptgs1, Hpse, Fut7, Zdhhc11, Cav1,
Il15, Trim31, Cxcl9, Sema4a, Il25, Cysltr2, Nek7, Slc37a4, AW112010, Pla2g10, Rasgrp4, Mapkapk2, Selp, Ifi35, Cd226, Irak2, Ccr7, Traf3ip2, Il17ra, Ncapd2, Tnfsf4, Pycard, Tacr1, Sbsn, Fpr2,
Muc4, Il12a, Ccr2, Ticam1, Apoe, Mir511, Ptgdr2, Cebpd, Cmtm4, Nmi, Ighm, Bdkrb1, Ptgds, Prss34, F2, Mxra8, Leprot, Crh, Lta4h, Lacc1, Gsn, Naaa, Btbd8, Ccr5, Tnfrsf1a,
Cd33, Rag2, Jmjd8, Abcc1, Ccr1, Bbs12, Brcc3, Itgb2, Sphk1, Ccl17, Rag1, Trpv1, Hrh1, Bcl2a1a, Sh3yl1, Hrh4, Eef1a2, Tnfaip6, Spp1, Casp4, Pla2g3, Ier3, Ptk2b, Ccl4, Mmp2,
Cpa3, Ggt5, Acot11, Ndrg2, Nlrp3, Cd40, Ptges, Ephb6, Retnlb, Pik3cg, B4galt1, Ffar2, Peli1, Trip10, Mrgprb2, Ighg2c, Alox5ap, Nsmaf, Ptger1, Tlr3, Ccr6, Lbp, Il13ra2, Plin2, Cx3cl1,
Retnla, S100a9, Cd207, Gpr15lg, Fcer1g, Apba3, Ccr4, Nlrc4, Syk, Plau, Abraxas2, Vipr2, Stat1, Ifi204, Tpsg1, Acss2, Prkcg, Il1b, Arel1, Ido1, Il4, Egr1, Cd44, Creb3l3, Ccl5,
Relb, Ms4a2, Gna11, Cd74, Il6, Cers6, Cd81, Ptprc, Blk, Ripk3, Il23r, Il3, Suv39h1, Il17a, Myd88, Mydgf, Stim1, Birc3, Alox5, Ifngr2, Fcgr3, Tnfrsf14, Il33, Parp1

Exact source: MP:0001876
